# BXPC3

Organism: Homo sapiens
Source: Enrichr library ARCHS4 Cell-lines
Set type: genes most highly and specifically expressed in a cell line or tissue across uniformly processed public RNA-seq samples
Resource: http://amp.pharm.mssm.edu/archs4

Genes (2394):
RAET1E, RPS26P11, TSLP, SACK1E, RAB33A, TPT1P6, CCDC152, KISS1, TRIM31, SSTR5, RWDD4P2, NPSR1, WDR72, PHETA2, AKR1C1, MMRN2, RIC3, KRT8P35, LYPD2, LETM2, NT5C3AP1, PLEKHG5, CSAG1, PAX7, LPXN,
GIPC2, FBP1, NHLRC1, ALDH1A3, TPT1P4, MAMLD1, RPL12P41, G0S2, IL4R, CHST9, HNRNPKP4, GAP43, HNRNPA3P1, IRAG2, ITGB2, ETS2, SKOR1, RRN3P1, ZNF334, NPIPA3, TEF, WNT10A, PPIAP9, UBE2SP1, CNTNAP3,
CDC20P1, CT62, RAB27B, TAS2R38, MROH2A, SKAP2, HMGA2, EEF1GP1, RHBDL2, PRKCH, ANXA4, BMS1P9, DSP, SLC16A5, UPP1, SLC44A3-AS1, SLC15A3, ANKRD1, ERAP2, RGS6, KRT17P6, NWD2, ASNSP4, IRAK2, AK8,
CCDC185, PLAT, TMEM260, HIVEP2, ZBTB45P2, ATP6V1C2, ADAM28, CLCA2, AOC1, COL4A6, SLC16A12, EREG, WNT1, RPL3P4, ADH1C, AKR1C2, HMGN1P17, EVPL, LHX6, AK3P5, PPP4R4, COL12A1, ANKH, RHOV, SLC22A15,
MEOX2, HRNR, NOD2, ANKRD18B, MT1X, PTPRA, FAM50B, TINAGL1, OSER1, PPP1R13L, RPL27AP5, ETHE1, ULBP2, PODXL, SIX2, MUC13, THSD4, PTPN13, HMGB3P10, PON3, LSR, NOL4L, MORF4, CYP4Z1, MMP12,
VSIG1, FKBP9P1, ARHGAP42P4, ADGRG7, ADAP1, RPLP0P6, DNASE2B, CRIP1, AADACP1, CYCSP39, WNT4, FLG, DDX55P1, SULT1A3, NOS2P3, SSH3, ACE2, OTOP3, LPAR4, KRT14, ANXA11, CD47, TMPRSS11E, EGR4, CD44,
THRB, DSPP, DUOXA2, C13orf42, UGT1A1, HAL, BTBD8, MTATP6P2, BCRP2, C1orf116, LRP11, TNPO1P3, GBP3, KRT9, SPATS2, NAP1L1P1, NHLH2, LPCAT2, COL8A2, ALG1L1P, CEACAMP5, CYP1A1, P2RY1, KRT74, IGFBP2,
TK2, TBC1D3K, NXPH4, GLIPR1, OR5BA1P, SOX2, MAGEA6, FTH1P19, ADAD2, FTH1P8, RPL28, TRIM47, FOXL1, ETF1P3, RPL7AP58, EFHD2, PPP1R14C, PDP1, PADI1, GPRC5B, YWHAZP5, LUZP1, IL2RB, NXN, PPP1R15A,
SACK1C, TEKT4, RPS15P5, HMGN1P30, SLC28A3, BTC, RPLP0P2, BCAR3, WFDC12, HSD17B3, ARHGAP42P2, ANO9, TG, LYPD6B, PDZD2, JPH2, KATNBL1P2, MTND2P31, HECA, PARP14, EPS15P1, RPL23AP96, HTR7, PLA2R1, RAC1,
VWA3A, SERPINB2, TXNDC8, HNRNPA3P5, ABHD17C, PROM2, GPR176, CSTA, PGLYRP3, GRHL3, ADAMTS12, IL15RA, RAB25, CGB8, PSPHP1, RAB7A, PHB1P19, B3GNT3, EIF4BP7, CNTN1, MUC20, PIWIL1, CAPRIN2, CBY2, MET,
SDCBP2, GATM, HNRNPA1P27, ITGB8, DCAF13P1, SATB1, TCEA3, IL1B, TMEM253, CERS3, LGR6, OR4F13P, ZHX2, LAMB3, TLN2, PRSS51, GPR39, TIMCCP1, TMEM125, TMPRSS11F, FER1L6, UBA7, SPANXD, DDX60L, FLRT3,
MTND2P26, UBE2H, PAK6, FRMD4B, ADAM8, BMP2, IFNGR1, ZNF733P, DPP6, HSPB1, NGFR, SEMA5A, LAPTM5, COPZ2, CD177P1, SLFN5, FGD2, NFKB1, IFITM1, ADRB2, MTRF1LP2, TMEM156, ENPEP, HMGB1P3, HHLA1,
B2M, MT-CO2, B4GALT5, AHR, SUMO1P4, RHOXF1, CHRM3, NAMPTP1, ZNF436, HCAR3, CXCL14, FMOD, INTS6P1, ADGRG1, SLC12A6, SERPINB3, MMP13, SNCA, KRT24, PYGL, HNRNPUL2, CHMP1B2P, SMAD3, ADRA1D, ADAMTS7P3,
SLC9C1, KRT80, TMEM35B, CRACDL, BHLHE41, HAS3, AADACL2, KRT16P2, DOCK9, S1PR5, SLC22A3, GGT6, APOL6, MAP10, TP63, ETS1, ANXA2P1, XKRX, BMS1P12, KLF5, LMO2, PRDM11, TGM2, AKR1B10P2, CDCP1,
SPATS2L, PTGS2, MTCO1P18, SLC49A4, ADORA2B, CDH11, HR, LEMD1, HLA-E, KRT3, AKR1C3, ACTN4P1, RPL5P22, FAM131B, PTPRQ, SEC16B, TFPI2, SLC60A1, ACTG1P15, EMP1, KRT17, ELF3, VEGFA, TP53I11, ZBED2,
RPL24P7, CD58, S100A3, LPAR5, ARHGAP23, LCE5A, STK32A, TGM4, VSTM5, KRT78, RAPGEF3, CLEC2B, SCGB3A2, CLDN1, EDARADD, EFCAB14, NIPAL2, OR2AO1P, MPZL2, MTCO1P22, JPH1, GALNT14, KRT16P6, TPT1P11, RLIMP1,
KRT16, C1QL3, NNAT, THSD1, GLDN, RPL7P5, MTCO2P30, SMCO2, CYP24A1, CLTRN, EGFL6, TNNI2, KBTBD12, P3H2, GJA3, SPRR2D, PPP1R2C, GOLGA2P5, CFHR3, PTGER4, ZBTB45P1, RPL12P30, LUZP2, RPL9P31, PRDX1P1,
VN1R21P, MAP6, NHSL3, PARP9, NR2F2, GPR150, ITGB6, CPA5, PPP1R1B, KRT19P3, DNAH5, SNX18P7, RPL13AP23, KRT17P3, NKAIN2, MRPL42P4, PGLYRP4, LINGO2, SMC1B, UBN1, LPAR1, PSG9, PLAAT4, NAB1, HMGB1P8,
KRT16P4, HES5, GAPDHP33, EIF5P1, GZMB, OR6L2P, PKP1, CCL5, MDGA1, DAZL, CD82, RPL31P11, SPTLC1P1, ZNF322P1, UGT1A2P, SESN3, CDC42EP3, ECM1, PLAC9, TBX6, GARIN5A, ACTBP1, MYZAP, EIF3LP3, DLL1,
OSTF1, ARHGAP32, KLRC4, ODF2L, KRT36, GBP1P1, CDH1, FGD4, GABRE, SLAMF7, PXN, KCNC3, EEF1A1P7, ZNF662, ABTB3, MAGEA11, B3GALT5, HSD3B2, ANK1, TYMP, CACNG4, CSAG2, NT5E, MFSD2A, CDC42P3,
AFAP1L2, SERTAD4, RIN2, SH3RF2, MTND6P19, AQP3, MTND1P36, OR7E22P, ALS2CL, HSPB8, MAPK10, ALDH1L1, TLR5, OLFM4, GABRP, CTAGE11P, KLF7, TMEM45A, MTCO1P2, UGT2B17, PCDH7, KLK8, SLC20A2, CTAGE4, SNAI2,
TRIM7, PHKA1P1, PRSS23, CLMN, EGR2, PRODH, FGF23, NPIPA5, LRRC17, ITM2B, SYTL4, NLRP3P1, RASA4, MTND6P4, SLC1A5, HMGB3P2, LIPJ, MBD2, CKMT1B, PLEKHA5, RPL21P67, EIF4EP1, CAPNS2, DSC2, MTND1P6,
EEF1A1P1, BCAM, NANOGNBP3, IL36G, KLK1, SPINK5, EPHB2, SNCG, GPR158, ZG16B, CNTN5, MT-ND3, EPN3, AKAP6, NECTIN1, ARHGEF5, PRRG2, ITGA2, KLF13, TGFB2, NCF1C, S100A11P2, CYP2W1, MTCYBP32, RPS4XP11,
PLEC, EML2, ZFP36L1, FGFBP1, CREB3L1, PKHD1, TACC2, SPDEF, KCNJ15, NBPF7P, EMBP1, TMEM171, LY75-CD302, ANXA2P3, MAP1LC3A, HES1, BMPR1B, RHOT1P3, RBM17P2, KLK12, CLSTN1, CYP2S1, MTCO1P40, ECH1, CUZD1,
DENND2C, CRCT1, CD24, WNT7A, SDR42E1, AQP5, PCDHAC2, DGKH, DDX3P1, ADH7, OR5B21, OAF, PPP1R13B, WNT16, NAPRT, MSR1, CYP4F3, FAM209A, C2CD4B, SPRR2A, SLC45A4, SHISA3, CYP2J2, SAA1, PTPN20CP,
MGAT3, TMC7, MFAP5, MUC1, ZNF285BP, RAP1AP, ELMO3, A4GALT, GFOD1, ZNF703, ZNF219, RNF144B, EIF5AL1, APCDD1, HMGN2P32, FOXA1, ST13P2, SRGAP3, CASP5, AFAP1L1, SFN, KCNN4, CXCL10, SAMD9L, CORO1A,
VN2R10P, DTX4, SELP, PDGFA, NFAT5, ITGA6, LYPD3, ADIRF, LCA5, FGFR3, NUPR1, KIF26B, MROH6, OSMR, KLRC3, TYW1B, LY6E, CLDN10, MT1B, TENM2, HIVEP3, ZDHHC7, KCND3, SLC44A3, CEACAM5,
HOMEZ, BMP1, MTND4LP14, POF1B, CASP4, CD101, NKD2, KIAA1671, SPRR1B, SRMS, CYP4X1, TJP3, INAVA, MTCO3P44, BTBD9, NACA4P, TMEM61, PALMD, ANKRD22, HERC2P8, TNFRSF6B, CCK, YBX1P6, SUSD4, MPV17L,
SLC6A14, ATF4P2, RBM44, DST, EEPD1, SLC1A3, RPS26P49, ANK3, CGAS, CLXN, SERPINB7, PMS2P10, EPSTI1, HNRNPA1P14, RBM47, PLCD3, CXCL16, RPL7AP6, CD177, CDH8, OSTF1P1, RPS6P12, IL18R1, PRSS22, LGI4,
CYP26B1, OR10A3, MTND4P26, SLC38A4, BMS1P8, ANO3, TMEM176B, RIOK3, PPIHP1, CCDC146, SSPN, MT-CYB, SPRR2E, EZR, PLCE1, IRF6, FOXA2, MICAL2, OSBPL3, TMEM154, MALL, PTHLH, AACSP1, ADH1A, PDLIM1P4,
IL20RA, HBEGF, CAPN1, RAP2B, PITPNM3, SPACA4, MSMB, UPK2, UST, MMP28, TCEA1P4, ADAMTS15, PRR5-ARHGAP8, LARP6, PELI2, ABCA4, AMIGO2, MT-ND4, HSD11B1, ABCA1, RPS20P24, ST6GALNAC1, GBP1, NOX1, PTP4A2P1,
BAG3, RP1L1, SLC52A3, MSANTD2, GSX2, ABCC3, ARPC2, GALNT3, TSPAN2, ENTPD3, TCN1, ABLIM1, KIF16B, GRB7, RPL7AP14, ARHGEF34P, SLC10A6, CIDEB, FLI1, CA12, RASAL2, CMTM7, WASL, CEL, IGFL1P1,
DUXAP8, OR7E91P, LYPD5, KLF3, RPL12P2, RASSF6, MID2, AGR3, IFIT2, RASSF10, CTSH, OLFML2A, RPS26P31, S100A11, LDHAP3, MTCYBP18, SOX21, RPL36P4, CYP2G1P, GPC1, KLK4, TP73, USP31, CLCN1, PPFIBP1,
ESRRAP2, RPL17P20, AMY2A, HORMAD1, SCHIP1, EGR1, OTUD1, CAPNS1, ANKRD29, SPOCK3, VTCN1, SAMD9, CKM, MME, CPHL1P, ZFP36, GJB6, ATP2C2, YBX1P10, IFITM9P, RNF152, COL28A1, OR10AB1P, POU2AF3, TMPRSS11A,
IL1RAP, CLPSL1, MTND1P27, LSP1, CEACAM6, TFAP2A, UGT1A12P, ARHGEF35, MACC1, DUOXA1, MUC20P1, FRG1CP, LANCL3, CDK14, MIA2, KRT43P, ADGRG5, SOX13, SLC22A13, NDUFB4P11, RPL12P27, PLCL1, HAS2, CGB7, AIM2,
NIPAL4, HERC2P5, ZFP3, PADI3, SERPINB8, PSG4, GIMAP8, LGALS7B, CHRM4, TPD52L1, DUOX2, PTAFR, TTC22, NPIPB8, FOSL1, MDK, MT1M, PCDH1, DRD5, TLR3, RPS15AP36, MTND4P14, ANP32CP, CST2, ISL1,
AMMECR1, KRT8P18, PLCB3, RNF19B, PIR, TMOD3, DUSP7, CYP2A13, NCF1, SUCNR1, ADAM10, ETV7, ZNF479, SERPINB10, PTPRZ1, MTCYBP23, RPS4XP6, GCOM1, ASCL2, BLNK, KRT17P1, MTCYBP16, OR1L8, LY6K, EBF4,
EPHB3, FERMT1, SLC9A2, TPRG1, MTND5P2, E2F1, RAB22A, GJB3, ZNF185, MAF, HSPBAP1, DGKA, SLPI, SPTLC1P4, EFEMP1, SPINK4, DNAJA4, UNC93A, NIBAN1, CAV1, ADGRF4, NMI, DAPL1, GNAI1, RBBP8NL,
FILIP1L, HS3ST1, MROH3P, C1QBPP2, GALNT5, MT1P3, UNC5B, DMRTA2, SERPINB9, UGT1A9, MXRA5Y, CCDC60, SERINC2, RPS26P28, SYTL3, HES4, ZNF362, GSDME, NEUROD2, MUC5AC, BCL9L, ARHGEF37, ATP13A4, RFX6, IFIT3,
TLR4, LAMC2, IVL, SLC5A12, MTCO1P53, BLCAP, RIBC2, ITGB7, IL36RN, NUDT16L2P, SOX7, RPL12P15, INTS6L, PRDM13, SPRR2F, ARHGEF28, KRT6B, ZNF302, E2F6P1, PSMB3P2, LY75, SACK1H, LHX5, MTATP6P15, STX11,
KLK9, RPL36AP39, OGT, CAPN14, MTND6P18, TNPO1P2, LPAR6, GRHL2, CASP1, MISP, KLHDC7B, PHACTR3, PTK2, MKRN5P, UNC13D, FAAH2, RPL23AP29, FAM120A, PVRIG2P, C5AR1, MYH14, PTK6, ARHGEF16, DNAJB3P, UGT1A10,
IGFBP6, SUGT1P1, KRT31, MTND1P23, MTND5P16, TNS4, MDFI, GALNT1, SYF2P2, PCMTD1P3, CYP2C18, RTP4, S100P, PCLO, CD109, NECTIN4, CNN2P6, KRT7, MAGEA2, RPTN, CARD16, PXDC1, VWA2, VEGFD, CRYBG2,
PLEKHG6, ANXA8, LRATD2, KLHL4, CORO2A, VGLL1, BMS1P13, HNRNPA1P34, ATP5MC1P6, BCO2, PAK1, EN1, ID1, SEPTIN7P1, B3GNT7, NLRP10, MKI67P1, ETV6, SLC35D3, UGT1A13P, MARK1, MYOCD, SLX1B, IL20RB, LCK,
BNIP3P5, GPC3, KLHDC1, OVCH2, KRT75, TBX15, PLTP, CPT1A, RPL5P34, PPP1R12B, NEBL, SH3BP1, TTLL10, RPS4XP13, MUC21, TRAF1, RPL9P18, NRG1, MAP3K5, DTX3L, DHRS3, RPL36AP45, ASS1, PTMAP2, ESRP1,
SPINT1, TXNIP, RPSAP41, FUT2BP, ATP5F1EP2, PRSS3, RAET1L, COL7A1, ANKUB1, TMEM45B, PLXNA1, MX2, DAAM1, EMB, CCN1, PVR, L3MBTL3, EPPK1, NR1D1, SNX19P3, EPHA1, ANXA10, MT1H, COX6B2, CPA4,
AGAP10P, DLG1, SRP9P1, CLDN8, PRSS2, ZNF600, GRM8, MTCO2P22, SCEL, GJB4, MRPL50P2, LCN1P1, CD274, PSMC1P1, F8A1, TMCO5A, GNRHR2P1, MST1R, CTNND1, GOLGA5P1, SERPINB5, CFH, PER2, CTAGE8, SLC25A47P1,
TCEA1P3, ZC3H12A, UGT1A3, RPS20P31, STK24, GCSAM, PPM1N, ZNF319, ZNF211, TLR2, MCTP2, TPBG, LY96, CYP2B7P, CLDN16, NEDD9, GLIS2, ACKR3, PYCARD, LGALS9C, KRT42P, WBP2NL, NFE2L2, R3HDM2, DSG2,
FABP6, ANO1, HOXA3, HMGN2P23, ILDR1, HPGD, RUNX1, PLXNA2, KLK13, PLEKHA4, OR7E2P, GLS2, ARSJ, MTND5P10, GJB7, CRYBB2, PARM1, JAG1, ERMP1, KRT76, POU2F3, PRNP, CEACAMP10, PCED1B, ACTBL2,
TMSB4XP4, SLCO1B1, IRF5, SYBU, CNOT6LP1, NPC2, CLCA4, TAOK3, UGT2A2, SNX19P2, PLCXD2, SPRR2B, FER1L4, EFNB1, PTPN3, ARB2BP, MARCO, MTCO1P15, SLC4A11, TRIM16, CLIC5, MTND6P3, KCP, TMEM139, SACK1F,
ZBTB7C, CDH3, TCHH, MICALL1, AHRR, FNTAP2, CADM4, MGAM2, MTND2P32, PCNPP3, FOXO6, MTND5P32, IL1RN, HAUS6P3, TSSK1B, FEZF1, BOLL, ZNF296, GSDMC, CRNN, RALGDS, SSH1, TOB1, CBFA2T2, MUC4,
SYT7, ZNF807P, SACK1B, CNN2P1, FGD3, KRT77, PEDS1, SERTAD4BP, KRT5, VSTM2L, PCDHB12, DPYD, RPL7P11, EDN1, MTND5P26, CARD6, CP, SAMD5, EEF1A1P5, CD86, OVOL2, LHFPL6, SYNE2, ACSM4, TRPV6,
CMIP, RARB, SPTSSB, DLK2, CYSTM1, CFAP251, TECRP1, GBP6, DQX1, MYD88, TAGLN2P1, MOB3C, YBX3, KIAA0513, KRT19, COX20P1, FAM25G, MSX1, EFR3A, OR5P2, KDSR, BAIAP2L1, MYPN, RPS26P15, EGFR,
BCL11B, C7orf57, DENND2D, INKA1, ABHD2, FGFR2, TGFB1I1, RPS12P26, SULF2, LFNG, ST14, MBP, IQANK1, RPL36AP21, KCNS3, TRIP10, MTCYBP3, FAM151A, LAMB1, TPT1P10, SPRR3, MAP3K9, ACTBP9, CEP126, GAS2L2,
LDLRAP1, UPK3B, VPS37B, RPS26P55, HSD17B12, GPX2, REP15, PHLPP1, PLBD1, ARAP3, CCL28, BICDL2, OR5BH1P, TCEA1P2, AP1S3, ABHD12B, FLNB, WNT7B, FBXW10B, COL4A5, NTF4, NMU, IRAK3, STATH, FGR,
PRR15, BTF3P5, LIMA1, AQP7P1, S100A11P1, ABCA10, BTBD10P1, PDLIM1, IDS, FOXC1, TSPAN12, ACTN4, GJB5, KRT6A, MTUS1, LOXL4, STX19, OR7E148P, DDX60, CKS1BP3, MPPED2, ARTN, FUT3, BIK, PMS2P9,
PPP1R36, RPL7AP4, BBOX1, LINC00431, HCAR1, NPNT, UBQLNL, KLHL29, RNLS, MYL11, DTX2P1, TMIE, DMP1, DUSP5, EEF1A1P12, CEBPD, RPL5P17, ARMC10P1, WFDC5, SLCO3A1, ZNF679, HMGA1P1, RAB6A, RAPGEFL1, IL31RA,
NIPAL1, SNX31, IL22RA1, HNRNPH1P1, FAT1, NXF3, MTND5P12, SMIM10L2A, BANK1, ABCB11, RPS15AP1, CBX1P1, S100A10, CYP4F12, FTH1P7, RPL5P24, MTMR11, RPL34P22, CTNNBIP1, PLCZ1, BDNF, USP32P3, NPIPB6, AREG, BCL10,
OR7E24, KLC3, SLC44A5, SLC2A9, SPA17P1, CYP4F44P, PRSS33, SLC22A14, HLA-F, ALDH3A1, TMEM71, HSD3BP5, INHBA, EPS8L1, UGT1A6, RPL15P20, KLK11, CLEC2D, SHANK2, MT1G, NFKBIZ, CCT7P1, AKR1E2, HSPE1P3, RPL36AP40,
RRAS, STAT6, IKBKGP1, IGKV1OR-3, ANKFN1, JPH4, PPP2R2B, CBLC, LITAF, LTBP4, ECE1, CLCA3P, PSMC1P10, TNFAIP2, RIPPLY2, WNT6, UGT1A4, KCTD1, SNAPC1, RPE65, POU2F2, MTCO3P19, CD163L1, ATP8B5P, S100A2,
RPL17P11, NDE1, OR5E1P, SLC37A2, PSG2, FERMT3, IFI44, PAPLN, RPL27AP, PCDH20, PTPRR, THAP10, TRAV39, NTN5, UBD, GAPDHP14, MTND4P13, DUOX1, HOXB1, KLK14, ZNF587P1, MN1, CDC42EP5, ENTREP1, RND3,
GATA3, SLC7A4, WFDC6, PSG3, FAM3C2P, HNRNPA1P63, CTSS, PIWIL4, NCOA6, RPL4P5, HMGN2P15, ADHFE1, TMPRSS4, CD200R1, DNAH2, HMGB1P20, PCDHB14, OAS2, SLFN13, NACA3P, GALC, ZNF462, AHNAK2, GLI3, GOT2P2,
PRRG4, ATF4P4, SPANXC, EVA1A, NEUROD1, KLK10, KRTAP5-4, DNAJC15, GPR132, HPDL, FAM3C, PCP4L1, CARD17P, EEF1A1P10, ERVMER34-1, RPS26P6, CLDN7, PLP2, NPIPB5, CAMK4, CLDN9, RTL8B, ZPR1, NPM1P29, BCAP31P2,
HCAR2, TNFSF11, SPRR1A, BCAS1, TBC1D2, MMP7, GNE, EEF1B2P2, LCMT2, PSG6, SIX4, UCN2, FOLR3, ARMS2, PTPRE, DSG3, EFS, B4GALNT3, CST3, MINDY2, RGCC, MTATP6P26, PRKAG2, MYOM1, UGT1A11P,
SPAG17, FUCA1, GPR153, PLEKHA1, PLEK2, TCF7L1, FST, CDA, HES2, FYB1, SERPINB4, HCLS1, ZPLD1, GABRG2, SALL4, STYK1, EMP2, FOLR1, ARL14EPL, ABCA13, COL16A1, RPS4XP20, MT1E, LRRC8A, CLDN4,
KRT8P26, ELFN2, FUT1, AMPD3, PFN1P10, TRPV4, FAM111B, EFHC2, GCNT4, CAST, KRT13, LAMP3, ACER3, MUCL1, EHD2, OSCAR, IL33, LGMNP1, TMSB4XP8, GDPD2, MOB3B, GALNT12, GPRC6A, MEOX1, STAT4,
RPS26P35, HNRNPUP1, EXT1, LAD1, TSPAN1, IL12RB2, ZNF355P, PRSS8, CKMT1A, SYNPO2, MTND1P11, FXYD5, HDAC1P2, SPP1, SYTL5, POU4F3, PJA1, TMEM204, TSTD1, OR10A6, ANKDD1B, MYO1D, E2F6P4, PLEKHS1, CYP4B1,
GSAP, FGF19, CARD11, CXCL1, FOXN1, ZNFX1, RASL11B, PIK3C2G, CNOT12, NKX6-3, NPM1P40, IRS1, MAL2, PTGFRN, EYA2, BATF, MTCO2P12, FBXO39, SEMA4B, BARX2, C1DP2, TIMP3, PALLD, LARP4P, BDKRB2,
GARIN2, TNNC1, OCIAD2, RCBTB2, GAST, TGFA, MTCO1P24, RERG, RAB38, SEMG1, TMEM265, CA10, MTND6P32, MMP9, IKZF2, MEAK7, SRC, RNF39, GLTP, BCHE, CYP2C8, ST6GALNAC5, MTCYBP28, PATJ, MYEOV,
TOX2, NPM1P23, TRERF1, UBE2L4, THEM6, RABGAP1, CAV2, GSPT2, ROPN1B, SHROOM3, PTGS1, NELL2, PKP2, B4GALT1, SEMA3F, SRPX2, MESTP1, GRAMD1C, RIPK3, SVOPL, LY6D, HOXA2, SERPINB13, HMGN2P3, CYP3A4,
LINC00266-2P, IGBP1P3, IL37, ACOT4, MFSD6, MUC16, TMEM40, RPL17P22, RBMS1P1, RPLP2P1, SOX15, P2RY2, TOM1L2, ME3, BMAL2, FRG1EP, RARG, KRT16P1, ANKRD33B, NLRP2, TRBC2, HAO2, JRKL, RASSF9, GSTO2,
NTRK2, ITPKC, VIPR1, TRIM15, KRT23, CLDN22, EEF1A1P6, RPL36AP13, HSP90AA6P, CMTM2, FXYD3, TH, RPL36AP55, LRRC8C, UNC93B2, ZNF402P, CRYBG3, LRRK1, TXK, AHNAK, TLCD2, MTND2P2, IGSF9, GABRA3, TRPM4,
ZNF385A, OR7E13P, HMGB2P1, MSLN, DEFB1, MMP14, AGR2, LCN2, NKX1-2, ULBP3, ITGB4, RPS24P8, TMPRSS15, CHMP4C, EXOC6B, HERPUD2, CD200R1L, PERP, NRG2, SNRPGP2, ANKRD65, MRPS15P1, MCOLN3, MYRFL, CIART,
SLC26A9, RPL37, ANKDD1A, RSPH3, ITPRIPL2, DUSP6, AP1M2, WFDC2, GREB1L, DDX6P2, RAET1G, CTBP2P4, PTPRU, BUB1B-PAK6, DHRS9, XDH, IGSF10, IFITM3, SPIN4, MT-ATP6, GREM2, SAXO4, IPCEF1, PSG10P, TMBIM1,
ANXA1, SLCO1B3, GPRC5D, PTMAP8, TC2N, GRK5, SLC2A10, FAM110C, SLC25A5P1, APOL3, MTATP6P11, LY6G6C, RNASE7, TBC1D8B, TRBV29OR9-2, GKN1, USP28, OR2A3P, AUTS2, SDR16C5, ZNF750, CD14, CDS1, LYNX1, KPNA7,
LTB4R, SYT2, ERN2, RPL5P12, LAMA3, GOLGA2P2Y, GRAMD4P7, HMGN2P6, LACC1, CEACAM1, EPS8, NID2, JAG2, COL6A4P2, YWHAZP6, TNFSF18, CTSE, MUC2, PPL, CFAP57, VSIG2, KRABD1, GPR84, TPT1P3, CACHD1,
PRB1, KRT18P10, LDLRAD2, WASF2, AJUBA, OR2A20P, RAC2, CNN2, AGRN, SNX7, TGIF1P1, PTPRK, C9, ZBTB7A, PLA2G4A, IFT38, CASP1P2, ESPN, DAGLA, FBXO32, SLURP1, KRT18P13, PID1, MVP, ALOX15,
CD3E, LRRN1, PTPN20, PCDHA13, MANBAL, UBE2V1P1, IDO1, IKZF3, UGT1A8, HSPE1P5, SPCS2P4, IFFO2, ST6GALNAC2, MCC, RASA4CP, TMEM51, ABI3BP, SPINK7, ACSL5, CNN2P8, SFTPD, PTPRB, ACVR1B, RBBP8, OR7E122P,
LGALS3, DTX2, HNRNPA1P33, BCL2L10, ICAM1, ACTG1P9, SCARA3, TAPBPL, PSG8, TNFRSF25, CYP2T3P, TNFRSF18, GASK1A, MTATP6P19, EEF1A1P36, PSCA, IL2RG, NCK1, DUSP4, ZNF704, IGFL1, MTATP6P13, HMGN2P31, TMCO4, TAX1BP3,
FDPSP7, EEF1A1P11, KCTD9P4, GATA6, HTRA1, OR2A13P, RPS29, POU3F1, TES, EPB41L1, GAREM1, MYO1B, MGLL, GNA15, SUPT16HP1, CTDSPL, NEDD4, ARHGAP8, PARP4P2, FAM24B, PHYHIP, MYOF, CPNE1, GIMAP6, PLAU,
SCGB1A1, UGT1A5, BTF3L4P2, ARHGAP42, EHF, SHC1, RPP25, SYT8, PRB3, KRT4, MTND4LP30, PRXL2A, RBMXP4, SH3BGRL3, INPP1, MTATP6P1, IL18, SMARCE1P3, CEACAM7, EIF3FP1, RGPD2, PTGES, RPL12P9, PLEKHH2, UPK3BL1,
HMGN2P8, BCL3, UPK3BP1, PTPN14, RPL36A, CXCL5, ARAP2, KCNH4, F11R, NCF2, KRT17P2, PDZK1IP1, CITED4, SDC4, KDF1, LCP1, CBLB, HSF2BP, CMAHP, MUC5B, EVX1, UHRF2P1, AADAC, EPHA2, PDCD5P2,
CPNE8, GOLGA8S, SUCLA2P1, LPCAT4, GRIP1, PCDHGA4, LGALS7, SYNPO, PLEKHG3, PABPC3, CNGA1, OR10AD1, STARD5, ENKUR, KLF4, FNDC11, UNGP3, EPHB6, BEX5, FAM110A, SOCS5P4, LIPE, TRIM29, LGI3, CCL17,
TXNDC12, MTND2P5, MTND4P11, CD9, ABO, ADGRF1, KCNJ2, MTND2P16, RPL19P20, IFI16, TPT1, GPCPD1, MRPL48P1, TNFSF10, CHCHD4P4, GPRC5A, SLITRK6, CNNM1, LRATD1, BTBD16, GAPDHP63, SEMA4A, MEST, SAMD12, RPL37P6,
OLR1, NUB1, FHOD3, RPL12P38, KLRC4-KLRK1, ACVR1C, ZNF488, HSPA9P1, HMGB3P6, CYP1B1, BUD13P1, TGM1, USP32P2, PLA2G4E, USH1G, MXRA5, MTND4P24, NUTM2F, FOXO1, CCDC190, CYP2A7, TMSB4X, MAGEA1, PRRG3, FMN1,
NR2E3, GBP4, PIK3CG, SLC38A5, ANXA8L1, IRF1, NMRK1, MAST4, PDC, WNT9A, FAM133A, TNFRSF21, HIF1A, CES4A, ALDH3B2, ARHGAP25, TPRG1L, MAML2, CTBP2P8, MT-ND6, ZP2, TIMM8BP2, IFI27, FTH1P15, RASD1,
STON2, PLB1, TAS2R2, CKS1BP7, KRTAP4-1, CLIP1, OR8R1P, MMP1, IL33R, DSG1, KCTD12, JUNB, EEF1A1P9, LIPH, COLEC10, TMC4, RAB7B, SMIM22, RPS4XP16, DMKN, VILL, PER3, KLF8, PPIAP3, EFNB2,
NPIPB9, ANKRD11, DOCK5, EEF1A1P16, GCNT1, MT-ND5, BMS1P3, PBX1, CLIP4, DAPP1, TSPAN15, PDLIM1P1, UGT1A7, SETBP1, PRSS1, PPP1R1C, THBD, MAPK13, UBE2HP1, ABCA12, STAC, LHPP, PLAAT2, KRT15, PIGUP1,
FRRS1, IL34, SLC15A2, LMO4, RPL12P10, YBX3P1, NPHP3-ACAD11, XAF1, HNRNPA1P71, PSG7, SULT1E1, RBMS2, FRMD6, NPIPB3, DMBT1, CXCL17, SPSB1, PTPN6, MYLK4, MECOM, GPR25, EEF1A1P15, HMGN1P3, CDCA7L, SIDT1,
FOXQ1, CCDC144BP, XCL2, NBPF3, NRARP, SINHCAFP3, HYAL4, GNGT1, CYMP, KRTCAP3, AMTN, TACSTD2, TPT1P14, SULT2B1, ANXA3, RPS15AP38, PIGR, OSBPL2, PI3, PTK2B, SH3PXD2A, MTCO3P29, ZNHIT6, KRT16P5, NCKAP5,
CGB5, CXCL11, GOLGA7B, AXL, NPY4R, VPS4B, PSG1, TMEM92, STK38L, ATF4P1, SOWAHB, OR5BK1P, VDR, HNRNPA1P26, ALOX5, KCNK6, FUT2, ITGA3, CCL21, ASS1P7, PLA2G10, MARCHF4, MTND1P32, PSPC1P2, DBP,
KIAA1549L, MPP7, HTR2C, LDHAP7, TMPRSS11D, RPL23AP69, ELF4, TMEM176A, TPT1P5, MMP10, SLC9A1, TTC9, ADAMTSL5, KIAA1217, IGFBP5, CRABP2, ANKK1, SVEP1, RPL23AP37, RHOD, ACTG1P20, NFIA, ZNF702P, HENMT1, RNF207,
LPAR3, SPINT2, MTCO3P43, UGT8, GJB2, C1R, KRT18P39, PCDHB6, PRSS12, BCL2, CLDN23, PPCS, LYPD6, HNRNPA3P14, RPS3AP23, ARHGAP23P1, ATP6V1B1, SERBP1P6, TMEM178B, PHLDB2, TNFRSF14, CDC25B, SYK, FAT2, SPANXB1,
TNNT3, RPL35P5, LAMA5, FZD6, NHS, SPTLC3, AVIL, KRT8P48, MTUS2, SEMA3B, MTRNR2L4, ASMT, KRT8P32, KLRC2, KRT35, NYNRIN, CNKSR1, NPIPB11, PLCH2, OTOP2, ZNF311, COL17A1, SLK, CDC50B, SPARCL1,
ATP8B1, JUP, IL1A, LILRB3, MTND4P35, RPS7P14, ADAMTS20, TRIOBP, ZNF525, TPPP3, NCF1B, RPSAP52, STK38, SCNN1A, S100A9, PAIP1P1, OR7E128P, EN2, RNF217, JDP2, PRDM8, RPSAP53, MR1, IFI44L, OASL,
COBLL1, OVOL1, PGAP4, FOSL2, SLC7A8, BCAT2, ARL4D, INPP4B, BCL11A, GUCY2F, IL17D, MAGEA3, UGT2A1, HNRNPA1P8, FOSB, PHLDA1, DNAAF11, MTND5P28, ARHGDIB, EDAR, ARL14, GPR87, GPR20, MTND2P28, CAPNS1P1,
HOXA10, MTND6P22, NSRP1P1, SNRPFP1, AKR1C6P, PORCN, DSE, AKR1B10, RAPGEF5, SEMA3A, F8, RGS7BP, KRT16P3, HPSE, GPS2P1, DCD, UNC93B5, SH2D3A, BMS1P10
